# SP1 (Sp1 transcription factor) (part 2 of 9)

Organism: Homo sapiens
Source: GTRD 20.06
Method: at least one ChIP-seq meta-cluster of the factor in the promoter, -1000 to +100 bp from the transcription start site

Bound genes, continued:
CHRNA1 AC013565.3 SPHK2 AC092574.2 ZNF528-AS1 AC009955.2 AC020931.1 GFI1 SMARCC2 GATA2 MAP3K21 CFAP46 CYP24A1 MOB1A KCNS3 SNORD13P3 EPN3 SPECC1P2 C9orf85 BECN2 RPL11 TRIQK RN7SL44P ASTE1 FAH
C16orf95 NMUR1 ABCB4 TENT5D PTK7 ENSG00000270313 COL12A1 AL121944.1 HSPA1B MGMT PPM1A ZNF410 GPR143 LOC105372705 RCC1L ENSG00000213724 LRCH4 ENSG00000220204 ENY2 TARBP2 NLGN2 STK36 HMCES HMGN2 R3HDM2
ZFP82 LCN9 SULT2A1 SNORD83B AC011510.1 ZFP36 SLC5A10 ENSG00000204584 LDLR EIF2S1 ENSG00000225661 ADNP TNRC18 USF2 TPR GPR83 PDAP1 UNC5C CYTH1 ENSG00000176933 AC022201.2 LINC01044 GPRASP2 RAB3IP ENSG00000227491
ENSG00000213003 IFIT2 FRRS1L FAM149A ENSG00000227513 PIGX LINC01564 PSAP ENSG00000278983 TNFRSF10A-DT CHMP2A UGP2 BHLHE22 LOC105379327 COL4A4 KIF16B MICU2 NME9 ENSG00000259641 LOC124901405 FAM25BP AP001437.1 TATDN1 SAPCD2 IGLV3-10
MINK1 ENSG00000224066 LOC107986277 YPEL1 ATP10A TRAPPC12 ENSG00000233021 ORM2 RIPOR1 ZNF331 TMEM71 GNG12 IKZF2 ENSG00000223473 ENSG00000271192 RPRM CLPB VPS26A ENSG00000270799 MIR1249 ENSG00000276089 ENSG00000271002 UBE3D DPH2 UGT2B4
LOC107985535 DNAJB11 AC005391.1 SCRIB TSPAN10 CCDC60 STAU2-AS1 ENSG00000259635 AF186192.3 ENSG00000275944 NHLRC3 AL157400.3 AC004771.4 RASAL1 ENSG00000280890 CACNA1A PICALM MIR4740 THOC2 VPS52 TAS1R3 IL20 ENSG00000279431 CCN2 ENSG00000233098
CCDC69 JMJD4 DNAJC14 TEX26-AS1 TBC1D14 SLC25A19 ENSG00000242816 AC104129.1 LINC02709 CCN5 ENSG00000278948 ZNF398 ANGPTL2 ENSG00000253330 C13orf46 TSNARE1 FRMD6 SLC25A32 ATP2B2 WHAMM MX2 FBXW4 CNPY4 CDK7 RNA5SP256
LINC01419 PPM1J ENSG00000180867 XPNPEP1 CWC25 MIEN1 ZCCHC2 ENSG00000231764 LINC03008 POLR3H MYH7 ZNF263 MT-ND4 ENSG00000188280 MIR223HG CDKL1 AC092118.2 CLK1 UGT2A2 ENSG00000226243 MKLN1-AS POU5F2 RPL18A LINC02404 SQLE
AL133481.1 PARP4 H4C1 YIF1B ENSG00000275480 ANXA6 AC110285.6 BRMS1 UBB CERS5 ANO4 ENSG00000146521 APBA1 CYGB ENSG00000149557 AC063976.1 NEMP1 RHPN2 MARCHF8 MTMR10 MIR3193 CEP112 GIN1 FLVCR1-DT CAMP
PRADX AL360182.2 AC022146.2 BBS5 RNASET2 KDM6B ENSG00000226386 NDUFB4 SLC7A7 ENSG00000233720 ENSG00000235501 RRP9 LRP10 ENSG00000213612 ENSG00000267472 CHRM1 PGM5P3-AS1 FUNDC1 LINC00327 CELA3B RNA5SP429 ADD1 NDUFA2 RN7SL624P ENTPD2
ENSG00000255726 ZNF560 ENSG00000205056 EFCAB14 ENSG00000262801 BANK1 DDX39A AC069148.1 FLYWCH1P1 ENSG00000266885 MAP4 EML4-AS1 PKD2L2 AP3B1 FAM234B EREG COQ7 GNA13 CHD9 ZFAT UCHL3 ENSG00000266858 AC211433.2 GPHRB CREBBP
WFS1 NBEA IL10RA XIRP1 NAB1 EFNB2 SEPHS2 RNU6-708P ZNF180 SRGAP2B ST6GAL2 ENSG00000246323 PML LINC01145 ARHGEF7 ERH ENSG00000279572 WIPF1 ENSG00000236591 STRN4 HNRNPF AC108002.1 MIR375 ENSG00000273767 EMC2
ENSG00000257531 C1orf220 KIF5A CAPN11 KAZALD1 ENSG00000272556 LRRC36 PFKFB4 RELT ENSG00000267082 LRRC3 DNAJC10 CCDC47 RBFA HECTD4 AL354892.1 AF213884.3 LMO1 DPY19L2P1 TINAGL1 AC123912.1 DEPDC7 CTSW AIF1 AC004918.4
ENSG00000278050 BIRC2 ENSG00000279363 CAND1 DAPK2 SLC27A2 MED31 SUSD4 ENSG00000276538 MIR4300HG ZFR2 7SK RBM4B NSMF SOAT1 SIX3 ERGIC2 GAPLINC AC009269.5 ASAP1 MEGF9 CDC42EP2 POLR2C BSND KLHDC8B
AC007663.3 EEF1E1 YWHAQ ENSG00000251548 CEP57L1 AP4M1 MANSC1 AC135279.4 ENSG00000231292 KLHL9 FAM86MP CEACAM1 SHC1 RGL3 RPL7P4 OSR1 ZNF175 MTCO3P47 PAFAH1B1 GJC3 PDIA2 ENSG00000268614 CDK6 ENSG00000234789 EOLA2
RNU6-564P SNORD45C RELN ENSG00000252719 ZNF165 RAP1GAP2-AS1 CATSPERZ TMEM106C MIR4312 ACTA1 MS4A15 GBP1 LAP3 RHOB LHFPL2 LOC105369728 ZNF879 PURG FHIT GAS2L1P2 NMRAL2P ENSG00000270610 DYNLT2 ZNF782 ENSG00000276189
TNNC1 ENSG00000228816 AC008063.2 MIR149 BAG1 ZNF691 ZNF543 ENSG00000267046 FOXP4-AS1 CDYL2 LOC105376713 IL23A SHBG SGCZ ENSG00000274167 SRRM4 SLC25A48 ENSG00000260005 CHIC2 SRPRB ENSG00000259269 ENSG00000268790 ENSG00000258017 LY6E GDA
ARHGDIG LOC101929566 ENSG00000234383 MZT2A COL6A4P1 RDH13 GMDS ENSG00000253445 MIR572 RNU6-1242P PIN1 SLC26A6 ENSG00000272410 GINS4 NSMCE1-DT AC018653.1 MLF1 BRAP MBP SLC7A5-AS1 LINC02851 SYCE3 SART1 AC104506.1 IQUB
ENSG00000278957 ENSG00000253395 ENSG00000178636 ART4 TOLLIP-DT MTCL1 ENSG00000253224 ASCL2 KRTAP10-6 TP53TG5 IPO9-AS1 HSPA4 ENSG00000260347 GPR199P LETMD1 COPA AC010913.1 NRF1 RBM38 MIR3188 TRAM1L1 OLA1P2 ENSG00000237938 TICRR UTP4
EIF3D IQGAP1 AC096536.2 RNU6-743P LAMP5-AS1 UBASH3B ZNF573 HNRNPA3 SNORA70 ENSG00000279842 FAM88B ENSG00000263627 FANCA AC025165.4 AL512488.1 ENSG00000270269 MTMR11 KLK2 ENSG00000259493 SLC1A6 RPL17P4 RPIA MT-CO2 GNG11 AC135048.2
GMPR OXA1L ST14 ENSG00000271275 MSL1 AC034206.1 LUCAT1 ENSG00000227376 ENSG00000244036 OTOP1 CEP135 CLCN5 CYBRD1 UQCC2 ENSG00000257989 MVP NRP2 CCDC90B NIPAL4 AC005154.4 ENSG00000280057 LOC100128833 LINC01451 RNF103-CHMP3 SPN
ENSG00000251445 DYRK3-AS1 ELOA IRX4 ITPKB-IT1 ENSG00000271119 SLC6A16 SPTAN1 IGLV3-27 ENSG00000141858 PATJ NPR1 SYN2 BAZ2B AC111149.2 UBXN11 SPATA3 NPEPPSP1 SGK1 MCM5 SLC25A46 RFX5-AS1 ZNF608 PM20D1 AC005225.3
STT3A CD109 RNU4ATAC ADGRF3 LOC110467522 LOC124900824 ADAMTSL4-AS2 MROH3P NUDT21 ARHGAP35 TRAV10 TRIM5 SLC5A1 YARS2 OST4 MT-TF GLTC1 ENSG00000263212 NF1 SLC25A11 PELI3 KLF7 AC020663.2 TIPE3 RAB3B
RNVU1-18 NAA60 ENSG00000248767 FAM220A ENSG00000255257 ENSG00000262133 AC136475.5 CHEK2P2 USF1 KLHL6-AS1 ANKS1B HNRNPH1 RN7SL105P TP53I13 L34079.2 ENSG00000214460 NR3C2 ENSG00000233937 ENSG00000105793 ENSG00000262001 TCTN1 DNAH10 GLI3 ENSG00000225259 RNF145
PPP2CA SNORD36C ENSG00000227087 DAGLB CFAP44 ENSG00000228953 PCDHB1-AS1 COX10 PPIEL AC018552.3 ENSG00000240535 ENSG00000237753 ENSG00000245970 OPRD1 ENSG00000234571 LINC02343 MRPS11 ENSG00000273015 DOCK2 CETN3 ENSG00000238132 ENSG00000235159 TRAF4 GP1BB PTGES2
AL645941.3 SCTR-AS1 AP003680.1 NEU4 CR2 UMAD1 ALG11 SNORD55 SHANK1 ZBTB47 LAPTM5 GLRA1 HYI-AS1 TBX10 IL10RB AL731555.1 ENSG00000272297 SEC23B UNC13A MIR6728 ENSG00000219565 CLDN10 PPOX H1-8 AP003306.1
SPINT2 KCNC4 MIR6759 ALDH3A2 RIOK2 LINC01276 AL133299.1 AL355310.3 MIR4466 ARPP21-AS1 ENSG00000145979 IFT25 OSBPL10-AS1 CIRSR RYR1 CNTLN ENSG00000257341 KLKP1 MAP3K4-AS1 NUP133 KRABD2 AC125807.2 LYPLAL1 SLC44A3-AS1 LINC01010
CAPN14 ENSG00000259712 PGBD5 ZNF230 C10orf95-AS1 SLC35F3 DMXL2 MT-ND6 CALY OTOF DYNC2H1 ENSG00000259424 SERPINA4 FAM25A PRICKLE1 CNOT8 AC016257.1 ENSG00000225138 STAC AC020907.4 UGT2B10 LINC01465 AC104564.3 ENSG00000188707 C1QBP
AC090617.1 HHIP FAM194C AGXT AL358115.1 ZNF43 RTN4 AL450344.3 ENSG00000233827 AC103591.3 ZNF772 UBAC2-AS1 ENSG00000260910 RUNX2 PXK AP005131.2 STRBP ENSG00000255921 HHIPL2 H4C8 ENSG00000259943 POGK FYN ACAD11 SPIN2P1
WNT7A TMOD1 ENSG00000270680 ATOSBP1 QTRT1 SELENOV TRAJ22 ENSG00000237494 ENSG00000248554 RYR3 C9orf163 PAX2 ADCK1 AC009127.1 ENSG00000255376 AL161640.1 LOC105376892 POLK MED17 AC002310.2 ZNF876P ENSG00000249599 GAPDHP51 DDX54 AC010997.2
PUS10 ALG1L2 ABCA1 LINC03015 ENSG00000255342 FAHD2A LINC02482 SASH1 AC083801.2 ENSG00000278999 XRCC6 ECM2 C6orf141 HRG PPP1R1AP1 ENSG00000216560 TP53BP2 IQCC CNKSR3 AC093865.1 SLC33A1 RABGAP1L-DT FSTL1 AC016737.2 ENSG00000279703
ERFE RNFT2 ANKS1A PPP4R3A MAPK9 ENSG00000248668 NANP MIR8052 CABP1 MIR5707 UNC13D KRTAP5-1 SEL1L3 AC002401.3 AC021534.1 SWAP70 PPP1R16A SMAD6 DICER1-AS1 CAP1P2 SRMS LOC124901990 FOXF1 ZW10 CARMIL1
DCAF16 LOC124903523 KCND3 PRKAR2A-AS1 MICF ABCD4 C1orf50-AS1 LOC105374943 TEX55 PSPC1 ENSG00000267858 H3C11 SPART MIR4453HG LOC124904072 TMEM178B PNMA8C PRKCH-AS1 AC026202.3 SNORD49A HLX CASP7 FOXD4 PCYT1B ENSG00000219993
RFC5 SNRPC CDKN2D ABHD3 RNA5S12 TNFSF4 FGF21 ABHD6 SPIN3 AL807740.1 OTUD3 POLR2J4 EHD1 ENSG00000279840 ENSG00000279708 TMEM67 TMPRSS11F SNORD125 PLIN5 ARHGEF17 ENSG00000229167 MTND1P19 MIR1268B LINC01961 MCEMP1
MICOS10-DT ENSG00000273701 CADPS2 TECPR1 ENSG00000231711 AC084024.3 CUX2 RBM10 ENSG00000282827 TRIM15 MIR1250 IMMP1L ENSG00000218198 ZYX GPR161 LOC105372480 MRNIP NR2E3 SLC7A5P1 NUP50-DT NSMCE4A PEX3 LTA4H CXCL10 ENSG00000220908
FXYD6 TMC4 ATF2 ENSG00000248717 ENSG00000237653 AC091544.2 ENSG00000278982 PHOX2A MIR4439 NGF-AS1 CCDC177 RNF5 TCF4 CAV2-DT RASGEF1A AC118755.2 PHRF1 RAP2A CHST2 ENSG00000264187 TTC39B EIPR1 TTLL8 LRPAP1 SPSB1
MIR8059 KDELR1 AL031848.2 AC012508.2 ALG9 NRROS LARP4 PSME1 SLC35A4 VPS28 LINC00426 CRLF3 RAB22A SLC7A3 APOBEC3H ENSG00000224040 CIAO2A SAMD10 ARMC7 LINC01697 MIR4434 KIRREL1 RNU2-51P ARF4 DCST1-AS1
ENSG00000270982 ARL6 ACSL3 ENSG00000280149 SARDH RIBC1 RPS11P5 AKIRIN2 MRE11 AC009126.1 U7 FOXC2 RNU6-653P LINC01843 AC025580.3 ENSG00000280163 TBX2 RWDD2B NCK2 TTLL13 ENSG00000275929 MIR4686 NR1I3 TMEM184B-AS1 PPP2R5D
ENSG00000239539 TEX9 ENSG00000259308 CHST11 MIR5192 ENSG00000258285 LINC00707 SIX2 DAPL1 CTR9 CTNNA1-AS1 SOHLH2 DCAF1 ENSG00000262560 RNF128 FBXO38 ALCAM ENSG00000271335 DNAH11 PSMB3 ABRAXAS1 TMEM191C ENSG00000273084 RBBP6 ENSG00000267905
ADSL TRMO AC009955.3 CHST1 G0S2 RHBDF1 NKX2-8 ENSG00000260103 ZNF732 SMPD3 ENSG00000272104 ENSG00000203761 GATD1-DT ENSG00000273297 MTERF1 CTBP2P4 ATP5MJ DMP1-AS1 AL139420.2 ENSG00000214812 VPS51 RNF20 NOL3 GNA12 FAR1
RNA5SP532 FNDC11 ENSG00000273432 MGST3 TRIM21 GPRC5B ATOX1 RAB10 PDRG1 SPMIP5 PTPRG-AS1 AL136361.1 ENSG00000273804 AFG1L ENSG00000274245 SNORD1A ERCC6L GPT2 FTLP10 RAPSN GRK3-AS1 CTTNBP2NL ENSG00000283619 GAK ARSD
AP003355.2 SMARCD1 ENSG00000275515 FRK ZGLP1 SFT2D1 SANBR AC102953.2 ENSG00000253454 ENSG00000234620 ACTL6A PROC LINC02774 NF2 LINC02756 AC145207.1 ENSG00000268729 AC019349.1 TPTE2-AS1 ADAD1 ENSG00000258051 SORCS2 LRRC42 PRR12 STOM
TXNRD1-AS1 ACACB ENSG00000260340 ENSG00000279075 ENSG00000264668 ZNF649-AS1 LTO1P1 HAO2-IT1 NICN1 ENSG00000268797 AC025766.1 LSM3 USP43 KF456478.1 SNORA71D ZNF112 KCNJ9 GLB1L KRT15 CNOT12 INSL4 CLDN11 PIEZO1-AS1 PPP1R42 ENSG00000265690
FA2H OOSP1P1 AC009686.1 MIOX ENSG00000237879 SAMM50 PAX5 DHX35 NLN RNF225 IGLJ7 ENSG00000178081 GPATCH8 ENSG00000262583 AVPR1B LONRF2P1 ENSG00000260678 ACVR2B-AS1 ABHD18 DNMBP ENSG00000252211 CSF1R DPF3 TPM4 NCOA2
AC137579.1 ABTB1 ENSG00000225742 AC243830.2 AC112236.2 EDRF1-DT EDNRA NRAD1 CCDC33 ENSG00000262879 AP003071.4 GPR17 SOX30 FAM135B ENSG00000224816 ENSG00000260729 GRIA1 RNF212 CFI MIR5091 ENSG00000270591 PMS2CL LVRN PIWIL4 CEP43
LOC105370061 ZNF143 HHIP-AS1 KCNK10 CCDC138 MOXD1 ENSG00000216307 RUMY2 ENSG00000168852 TMUB2 MRPL39 ENSG00000250910 BRD8 SMIM43 SF3B5 AC127496.5 ENSG00000276087 AC084030.1 HSD17B4 ENSG00000246448 SNORD97 MSX2 PXT1 MAPKBP1 AC011815.1
LINC00689 CACNA1E EPHX3 ENSG00000181135 ENSG00000260188 ATG3 USP34 ENSG00000253552 WDR12 ENSG00000268361 FAM13C RNU4-38P AC073389.1 LDB3 ARHGAP29-AS1 KLK14 LYST DNAJC25-GNG10 ENSG00000259515 NKAP ENSG00000277602 SPAG16 AL390961.1 CD101-AS1 LTBR
NEIL3 SDK1 PRMT1 TMEM120B AXL RNU7-88P RAC3 MIR4314 ATF6 ARVCF ENSG00000218363 SH2D6 PTPRG CLIP3 RGS20 GLE1 ENSG00000223503 NCALD FAM110B ECSCR TTF1 ADIPOR1 SPATA22 ENSG00000228430 TET1
NRXN2 RDXP1 RNU6-800P PRC1 IQCN ALDH1A3 CELF5 ENSG00000228702 MIR3153 MIR3622B CHAD PGLYRP4 B3GALT4 ENSG00000232943 CD6 ZNF416 WDR7 PARP15 C1orf216 ADRA1A THRSP CSAD ANO7 SYT3 HYPK
WBP4 LPCAT3 USP53 LSM8 AC113189.1 MIR5684 BHLHE40 RNF24 ENSG00000274977 CCK ENSG00000274915 ENSG00000180189 AC233992.3 WASF2 KIAA1614-AS1 ENSG00000228966 RBCK1 SDHAP2 LOC283038 IL3 LARP4B-DT LOC102723701 SACS TIGD4 PLAT
TPTE2P7 ZHX1 TRBV14 LINC00354 KNOP1 LINC02204 MIR4326 PRKCA SNRNP40 FAM43B CYMP-AS1 ASPDH SYNM SUGT1 CNDP2 CHD1L UNC119 SVIP LRP3 RAB39A MTCP1 PPP4R3B E2F5 PTK2 PODN
STARD3 LOC124900380 AC013451.2 SDK2 TRAF2 PMEPA1 ACSL4 ENSG00000270896 CDHR1 WASL-DT ADAM15 AL136295.7 DOCK3 AP000692.2 PIMREG IL17B ENSG00000268434 BATF3 PTPN14 COL18A1 FBXO6 MIR325HG MEMO1 ENSG00000230992 OLFML1
HSPB8 DPYS ENSG00000234008 CACNA1B-AS2 ENSG00000214815 LCE3A TTC23L CDADC1 ENSG00000279073 HSPB7 POU2F2 MTDH ZBTB11-AS1 ENSG00000250238 ENSG00000264341 QSOX2 CPA1 POLR1G SHISAL2A SNORD96A PKIB APOF NBPF26 LIF-AS2 CDCA7L
MIR3195 ATP6V0D1 COPS9 AL450263.1 AC087521.3 SPMIP3P1 CACNA1H COA4 ENSG00000144785 RPS15 FAIM2 CMTM3 DHX34 LINC03062 ENSG00000219391 ANKZF1 IFRD1 SNORD114-23 COX6B2 RAB3D TMEM240 RNU6-1028P DNAJB4 BIRC5 SPIRE2
BBOX1 ZNF138 GPR162 TRBV2 ACSBG1 CLIP1 ENSG00000214546 GFI1B HSD17B1P1 AL034374.1 ELK1 CAB39L PIGH EFCAB6-DT TMEM182 SSTR5-AS1 AC108134.2 TBL1Y ENSG00000279935 PURB ENSG00000258072 NUDT10 RARA ENSG00000228957 CHCHD6
DHCR7 ENSG00000281880 SLC9A8 B3GNT8 MAP3K3 ENSG00000282995 ENSG00000144455 PLAUR AC073263.2 MEOX2 LINC00847 RBPMS-AS1 TMEM183BP AL078581.4 SPINK4 NDUFAF1 LYPD2 LINC02090 ENSG00000262772 TAGAP OLFM1 NR3C1 GALK2 EML1 Z94721.1
ENSG00000224786 RCN1 ABLIM1 SNTG1 INSIG2 LOC102546299 CYRIA OAT KIRREL2 LINC01431 AL512380.2 NONO R3HDM4 KLHL22 CTAGE7P CDH23 IL18 CLMB SVEP1 AC124784.1 NPHS1 BTBD6 MDH2 NKPD1 ILF3-DT
PRUNE2 FCAMR BATF SLCO2B1 UBXN10 CLIC4 MCM3 RNU6-842P ENSG00000270788 SNORA24 SNORD18B ENSG00000248336 PLSCR2 ZBTB9 LOC124903619 RBM48 RMC1 ANKRD44 ANKRD39 SKIC2 MLXIPL KHK RPS23 ARID3C SLC13A2
CECR2 LINC01852 EPIC1 RPL30P12 GADD45GIP1 ZNF780B NAPSB CYP4A22 ENSG00000115239 TSKU-AS1 DFFA SACK1H AMBP TEAD3 ASCC3 GATA6-AS1 RAB30 AC023137.1 MLYCD YWHAB CACNB3 PDE6D LINC02818 SNORD15A AFG3L1P
ATPSCKMT RPH3AL-AS1 OPN3 LINC00661 DRD5 ENSG00000280162 KLHL11 RXRG ENSG00000266473 SOX2-OT KDSR PRANCR ZCWPW1 PNPLA7 KIF4B ENSG00000240759 AL132642.1 LRRC20 AC007639.1 EEF1A1P20 ERLIN1 KLB SHD SCN8A NRSN2-AS1
HDAC11-AS1 PIK3R5 CLEC18C ENSG00000272822 SLC52A3 MYH10 CHD7 EIF6 HYAL2 MSRB2 NUCB2 EPB41L1 CD63 NORAD LINC00886 DPYD SLC16A7 KCNJ15 GHRHR ENSG00000278934 MIR6853 BORCS8 ENSG00000217862 AIRE KLF15
ITK LTBP4 ENSG00000260411 CD83P1 CSE1L-DT AC017104.1 PNLDC1 FKTN APOBEC3A AC007221.1 CCDC28A-AS1 APMAP PRICKLE2 AC012313.7 MIR2113HG TP53BP1 ENSG00000187988 KPNB1-DT SERPINH1 MIR4262 LMX1A DNAJC3-DT TMSB4XP4 CTTNBP2 EYA3
RPL26 RNA5SP206 CHRAC1 ENSG00000276680 CHMP4C RDH12 ALS2CL AL359182.1 TPST1 PDCD2 ENSG00000280530 ENSG00000274420 FUNDC2 ENSG00000218772 ENSG00000224467 ZNF662 ENSG00000230022 MCOLN2 AC012181.2 ZNF778-DT CTSC SLPI KRI1 ENSG00000244239 MOCOS
NPRL2 ENSG00000204352 ENSG00000271443 ENSG00000279796 CCNYL7 CIAO2B ABL2 LINC01523 REPIN1 ENSG00000205716 AC105415.1 CSE1L ARIH2OS SLC17A7 SLC43A2 SFT2D2 IGFALS NTN5 AL118522.1 WSB2 MGAT4C AC132938.1 SLCO4A1 DENND6A AVL9
ENSG00000272734 FAM135A LRRC3-DT IGF2 SLC35B2 SAV1 SPATA4 CHAC2 AC078929.1 CDIP1 CYP46A1 ENSG00000235911 TPTE DCTN3 MAPK8IP3 TNNI1 AL357140.2 AC107072.1 JUNB ENSG00000228283 TOMM40 CKAP2-DT STK33 BNIPL MIR1253
PSMB7 CRIP1 ENSG00000233836 DCDC2C TXNDC17 SH3GL2 WNT9B AC137735.1 TBC1D19 FNDC3A HNRNPR TMEM154 SLC47A1P1 PTRH2 SRSF10 ENSG00000269054 LOC729732 ENSG00000237797 TSPAN11 AC092674.1 ENSG00000264404 ENSG00000237557 SUCLG2-DT AC011726.3 COL14A1
CDPF1 ZNF84 CDC42BPG MBD3L1 AC053503.5 C19orf33 LRRC37A6P UBA6 ATP6AP2 TM9SF1 ZNF280B U2SURP-AS1 NPM1 AL109614.1 RNF223 VPS41 SLC6A12-AS1 YAP1 ENSG00000256500 STAT6 RASAL2 ODAD1 AC007603.1 SLC35D2 AC087289.1
LPAR5 GMIP TPD52L3 MARCKS NFAT5 SLC17A1 ABHD4 LOC124904542 FAM120B ST3GAL3 TMEM179B HOXC5 UBE2M KIF20A BRINP2 ZNF432 SLC39A10 AL133551.1 AC108463.2 MTMR1 ODR4 ENSG00000216439 ABTB2 MATN1 NTM
MIR4747 ATP5MG EMCN PRRT3 ENSG00000270708 IL17RD EGFL8 HOOK2 AC105020.6 MIR26B KLHL42 C10orf67-AS1 TSSK5P HARS2 CNOT4 ENSG00000232354 LOC100419928 EMC1 TMED3 BCL6 USP24 VPS26C FOXQ1 AC133552.5 HYOU1
ENSG00000231856 CIAPIN1 TEX2 C19orf25 AC120024.1 GYS2 PCNX4-DT ETF1 MIR6781 DPY19L1 LZTS2 ENSG00000226819 SF3A1 MKNK2 NFE2 MAN2A2 PIK3R4 AL591742.2 DGKD CPVL KCNT1 VHL ARMC2 MIR4505 SLC17A3
RAB11FIP3 NOTCH2 VSTM2B UBE2V1 SNORA14B SMC1A RHPN1-AS1 C1QL1P1 KRT16 MIR5588 SNAPC2 ENSG00000230647 IGLV3-25 ENSG00000235510 C1QL1 ENSG00000263312 CRHR1 MIR769 ARMCX6 LOC107987282 STEEP1 LRRN1 PRR23C AL449266.1 ACIN1
URI1 DGCR6L AC010969.1 UBAP2 ANP32A ZNF623 AC034102.6 OS9 ENSG00000254638 ENSG00000255054 AC068025.1 AC009309.1 ENSG00000237092 AF111167.1 FUOM IGF2R MIPOL1 CYBC1 AC084706.1 ABCF1 ENSG00000262810 STAM SCUBE1-AS1 LOC101928881 MORF4L2
MICOS13 P3H2-AS1 ENSG00000243243 CHKB CFLAR-AS1 XPNPEP3 COX11 ENSG00000229782 LINC03065 C1QL3 SLC35F6 CFAP298 UBAC2 ARPC5 UBE2L6 EEIG1 GPR160 PLA2G2F RHNO1 ANKRD13D CDCA8 CLDN25 ENSG00000250264 SMARCE1P5 ZFP37
EBF1 HERPUD1 EHD3 NIP7 VAMP5 DUSP26 LINC02029 RNU4-41P TBR1 POMGNT1 INO80 ENSG00000267334 POLG SGO1 PTPRJ PDE1A LINC01619 RBM15B ENSG00000184012 CCNC KEL TMCO4 AC020922.4 HOMER2 ENSG00000277981
TMEM11 ZNF280A AC005253.1 COPRS AKR1C8 AC139149.1 ENSG00000213786 LCN8 ENSG00000279811 GPN2 ENSG00000235663 SELENOS WDR5B ENSG00000264630 LINC01703 LOC101927608 ENSG00000232909 ENSG00000229435 LBR IFI27L2 TXNDC16 PRIM2 CACNB4 PDCD4 PPP3CA-DT
ENSG00000283151 EED PER3 BET1 ENSG00000258474 WDTC1 GMCL2 RPS25 GOLM1 AC135782.3 P3R3URF-PIK3R3 CCDC27 CTSZ CEP295 AL807752.3 NEK1 MRPS16 DLC1 ENSG00000242849 LOC105371083 ANK1 ENSG00000255910 ZKSCAN4 PRDM6 RMND5A
PRNP ENSG00000249249 PITPNB VMA22 YBX1 VAC14 ZNF514 ENSG00000251802 ENSG00000235013 SCGB1D1 ACYP2 AC245014.1 MT1X ZNF254 LOC124903398 MYB MAPK6 FOXD3-AS1 ZNF616 ENSG00000267422 NLRX1 PTCD1 ENSG00000204183 RSL24D1 CLSTN3
PKIG ENSG00000268107 KCNK5 BAIAP3 FAM110A SLC26A10P PALS1 RNA5SP478 WDR90 CLBA1 SMARCE1 NLRP12 SEPTIN7P9 RAB35-AS1 ULK1 DDN LINC01348 ACTL8 NOTCH1 SS18 AC007029.1 ARHGAP4 LIFR BCL2L10 TEX38
YJU2 KCNJ3 RRP12 ZSWIM8-AS1 LHB LRFN1 SAMHD1 GSC2 MT-ATP6 TMOD2 ALMS1 CSPG4 ISCA1 AL391869.1 F2RL2 SLC9A1 MCPH1-DT DOLK AP003071.1 METTL8 KTN1 ENSG00000213277 ENSG00000224027 ENSG00000271437 ENSG00000225028
ALDH16A1 AC018553.1 ZNF704 SMAD7 MIR551A HEATR1 CMTM1 EML6 RUFY4 C22orf46P AC007952.4 CKB GDPD1 ENSG00000225122 HGD AL591030.1 UBL3 AC135371.1 MYEOV MMP24 CPNE6 EVL TES SAXO4 MACO1
BATF2 CCDC163 ENSG00000154874 ZFHX2 KANTR MTIF2 ATRAID CFAP221 NALF1 NPNT ARHGAP32 ENSG00000271365 ENSG00000257680 AC092803.1 ENSG00000279983 NHS SNORD3D MYCBP IRF3 ENSG00000271857 TADA3 TMEM238L GOLGA2P11 ENSG00000251604 GLIPR2
ZSCAN31 TRIAP1 DNAJB9 ERC1 EIF3L ENSG00000242440 FCGRT SPP1 ENSG00000181101 APOB LINC01506 AP002433.1 MINPP1 MDGA2 TENT4A YPEL2 RAVER2 ENSG00000283224 AL139123.1 ZNF300P1 RRAGA SNX2 ODF2 NAA20 CNNM4
ENSG00000262670 SLC45A3 GOLT1B ADAMTS2 FBF1 AC087276.2 LOC389199 ENSG00000273654 CYP1B1-AS1 AP1S1 TALDO1 KAZN BARX1-DT CFHR5 GPR150 BRSK2 NXT2 ATP6V0E2 AC099509.2 MAPDA ENSG00000271200 AC068473.2 AC020922.3 TSPAN9 UAP1
ENSG00000253893 ENSG00000275359 NANOG SLC23A3 KYNU LINC01535 GPATCH2 CYMP ENSG00000273066 BMPR1A POP7 CCT5 AL049569.1 LOC390251 ZNF343 ENSG00000206828 CAPRIN2 KIF23 AL357033.3 AL136131.3 ATXN7L2 VTRNA1-1 LOC105370047 GNA15 LINC01305
ENSG00000277444 ENSG00000223799 GALNTL6 HHATL-AS1 ENSG00000145391 SAR1A ENSG00000218073 SPATA20 GAL3ST2 ENSG00000225720 PPFIA4 ZNF341 ENSG00000263345 RET AC245884.1 COPZ1 ENSG00000271959 CSGALNACT2-DT AQP11 ENSG00000224493 ENSG00000269243 Z98752.4 MIR4285 ENSG00000244153 TSPEAR
ENSG00000277542 TSEN15 RBFADN AC079171.1 POLR1HASP LOC102724768 PIK3CB SAMD9 TBX5 SPRED1 IER3 LOC102723544 KCNQ4 ENSG00000253564 ANAPC7 ZNF669 ENSG00000283176 H2BC2P AL596247.1 ENSG00000258887 NCK1 STRIP2 IZUMO2 GPHN ZNF268
DDR1 HIGD2A AC148477.2 ENSG00000274884 RTN2 AL732314.6 ENSG00000274547 RSPH1 DKFZP434A062 FRMD4A ENSG00000259144 LINC00487 C6orf58 TIMM8B LOC100129589 CHPT1 ENSG00000214832 ENSG00000278911 SOX1-OT ENSG00000230607 RN7SL3 ZNF41 ENSG00000272884 AL390860.1 AC100778.3
PSMC2 CCDC117 ENSG00000267173 SPAG17 RFT1 MGAT5B APBA3 TIRAP MICAL1 PKLR SPTLC1 NRN1L CRY2 HMGCL SGPP1 ADAP1 ENSG00000283528 DPY19L2P4 AL033384.1 RUBCNL FBXL16 DPY19L2P3 ENSG00000279196 LINC01779 AC018552.2
POLD1 UBE2Q2P7 AL161785.3 TMEM169 PPP1R15B ZNF620 TMEM191A SPTY2D1 KIAA1671 IKBKB AL133372.2 ENSG00000213539 FCHSD2 ENSG00000236535 ENSG00000241990 C16orf54 ERO1A TCN2 UGT2B7 AL162311.3 XRCC1 PAK2 PMPCA LINC02351 TMEM178A
RFESD ENSG00000234025 RCL1 DEUP1 AC098850.2 RNU1-19P MIR648 SLC6A15 KRR1 ZNF850 HM13-AS1 ARHGEF1 WDHD1 ZNF804A ENSG00000184068 CDC25A IL17REL MAML1 SAA1 AL139286.2 EIF4E2 WNT5A TONSL LCOR JMY
MAP3K9-DT TMEM256 ERG28 PHYHIP KCNE4 MYSM1 ENSG00000260874 COL1A1 TNNT3 LGR5 ZPBP ZNF721 ENSG00000279939 AC018635.2 GLOD4 ENSG00000273674 AC011498.1 RNVU1-21 NDUFAF6 SMIM19 ENSG00000258384 RPL19 ENSG00000259867 PHF10 ENSG00000230337
PRDM16-DT ARHGEF10L ARHGEF25 LINC02314 MIR3198-1 ENSG00000254732 NANOS1 C10orf67 UCHL1 KHDC1L ACOT12 TXLNB GCGR PMFBP1 C12orf76 AC008050.1 PRRT4 MIR638 ZNF276 NARF-AS2 C10orf88B AC112907.1 TRIM6 SEMA6A-AS2 SUMO1
RAB38 RIC8B DRC5 GFPT2 ENSG00000280143 MAPK1IP1L MAMDC4 ENSG00000235280 DCP2 DDX11L17 ENPP3 TIPIN SELL PRSS42P IFT74 INTS6P1 MLIP-IT1 MIR4500HG COQ3 RBM47 TTC27 COQ8A LINC00945 AP002856.3 RAD51D
ENSG00000255230 MSH2 TBXT ENSG00000169093 ZNF260 PRPF6 DENND3 SLC20A1 SDHAF1 HAT1 ENSG00000228477 PGK1 SLC22A17 ENSG00000280266 MYH11 DGKE PSME3IP1 TRIL ARMC12 AC134043.2 ZNF610 ENSG00000225173 CRP FGF12 ZNF510
CCDC51 ENSG00000283065 DHX8 LINC02018 WDR73 RAB35 LRRC37A16P IVD ENSG00000243024 THOC5 LOC107986822 Z82244.2 SCN7A ACYP1 RAB26 LOC100128059 TMEM216 MARCHF2 TRIM45 ENSG00000257415 AC006581.1 ALB ENSG00000235489 FAR2P3 PADI3
FGFR3P6 CACNA1S MARCKSL1 ENSG00000274922 ARSA DLK2 ACP6 AL121820.2 DLD C10orf95 ENSG00000227709 LRCOL1 DLGAP5 FAUP4 PET117 MIR4492 FYTTD1 LKAAEAR1 MDS2 LINC01990 CNTN2 EIF4H RPP38 CDO1 ENSG00000233108
LINC02532 STAP2 GPR75-ASB3 ANKRD16 ENSG00000224854 LCA5 UBE2D4 AASS IRF9 CEP57 SCAMP4 FAM66C AL356488.2 TMEM70 CARMIL3 ENSG00000267692 AP003128.1 ENSG00000261884 NDUFS2 SRSF8 CDH13 STMND1 FAM181B LINC00543 THAP2
MOB3B PPP5C DMRT3 DNASE2B DGKG LOC124903956 SUMO2 NEMP2 RN7SL351P FAT2 JMJD8 RAB5C ENSG00000264655 RNY1 SETD1B RAB19 HS3ST3B1 ENSG00000250329 PROKR1 NEURL4 CTIF ZNF235 ZNF808 TLL2 MREG
LINC01152 DHX30 RNA5SP18 AC018358.1 KLHL3 DACT3 AC020978.4 ENSG00000283352 C2orf69 ASTL AIPL1 HAX1 HACD4 CCDC40 C3 LINC02105 NCOA3 HAGHL FAM86B2-DT NWD2 LYRM1 RFC1 AKIP1 ENSG00000243995 COQ10B
CDH1 GALE ENSG00000257497 PPA2 EVPLL CADM3 AL136360.2 WDR89 GPS1 GATA1 ENSG00000259319 STAU1 HEXA-AS1 ENSG00000214867 VAC14-AS1 AC078883.2 ST3GAL2 ENSG00000234515 GRPEL2 WSCD1 SRD5A1 C2orf68 ENSG00000266120 HTR7P1 ENSG00000265303
ETFDH RNA5SP372 ENSG00000255045 AC015631.1 HEBP1 ENSG00000263620 AL355870.1 UBE2N TUBB8P6 NAA10 SETDB2 DNAJC6 CCNK EDARADD SCNN1A ARMH3 PFKP GRAP2 ENSG00000267432 BCL2L1 TUBB8P1 GGACT C12orf60 MIR6749 MAN1B1-DT
TMEM266 AC002550.2 DHDH DOCK11 DGCR2 MIR3196 SLC6A3 LOC101927702 TEX53 ZPLD2P AC079305.1 LOC124900188 ABRA TEX22 FBXO16 CAP1 WNT10B TUBA8 UBXN2A ANKRD17-DT ACP7 ENSG00000265293 AC113133.1 KL CDK16
ENSG00000159712 ZNF200 PRKCQ-AS1 TACR2 NUBP1 KRTAP3-1 SCN2B GPA33 MIR3936HG AP001619.1 ENSG00000273677 SEPTIN7 LRRFIP2 ENSG00000237775 USP48 ATF3 C8G KRT8P33 AL357314.1 TMX3 AP4E1 AC026583.1 CRIPT DMWD SNORD54
TEX28 UFSP1 LINC02860 UBN2 GPR39 ZBTB44-DT TAPBPL AL592146.1 COX6C GALNT6 LOC101929308 PSMB3P1 ENSG00000266202 DGCR5-1 ZNF566 SEPTIN1 ITGA3 CCDC146 USP42 LOC112267969 SHLD2 IL23R CLEC12A-AS1 CYP4V2 POLDIP3
GJD3 BCL10 GRM5 MED6 NKIRAS2 AC246787.2 ZNF585B UBXN8 AC084125.4 MPZL2 SERPINB8 IL12A-AS1 AC093459.1 ENSG00000255507 SULT1A2 RPL27 RNF217-AS1 ENSG00000251273 MICOS10 ENSG00000280332 SNRNP35 ADGRA3 AFAP1-AS1 ENSG00000215353 SNORA48
ANKRD52 POLE2 NIPAL2 GABARAPL3 RABL2B CHPF TECR METTL9 SVBP DAP ENSG00000255790 BTN2A1 CCDC74A WWTR1 PIP5K1B SLC22A16 IFT74-AS1 MT-CO3 ENSG00000280117 AMACR EMG1 CEBPZOS TMC2 MSL3 UHMK1
BCL7A CENPO ABHD12B RN7SKP175 AC245100.6 EDN3 ENSG00000280778 ENSG00000268149 PPP4R1 ECHDC1 ENSG00000254779 AC099541.1 TBX6 LNPEP ENSG00000233547 CGN SMYD2 TEX36-AS1 AC104564.5 PLEKHO2 ZNF891 AC005736.2 RHOQ PEX11B RNU6-117P
FAM24B MIR196A1 SHARPIN AL133255.1 TRMU RAB8A COL5A1 MBNL1-AS1 MAP3K20-AS1 LYSMD3 PRMT9 PCDHGA11 ZDHHC8BP FGF11 CTNS OXR1 ENSG00000283299 FHL1 SLCO1B1 ENSG00000253785 LATS1 LINC02693 RXFP4 FAM151A SYTL2
KLHL14 VIM TMA16 EDN2 ETV5 AC008635.1 PPAN MIR1255A RBM12 MOB3A CDONP1 LGALS3 KCNK9 TMC5-AS1 TP53I3 PLGRKT GJB1 MMUT ENSG00000248249 PCMTD2 ENSG00000279692 EXOC6B MIR4638 CSTF2T ABCG4
USP38-DT AURKA TMEM121B ENSG00000261416 LINC02453 CYB5R5 ADAM33 UBXN10-AS1 NPHP3-AS1 CNIH3-AS2 ENSG00000261548 SF3A2 FBXO28 CC2D1A FRMD4B MIR6765 ZNF253 AL139384.2 PIGBOS1 ZNF718 SFRP2 AD000671.3 CLEC2D LRP12 PABPC4L
ZFHX4-AS1 COPB1 AC090826.2 ENSG00000215483 LOC100507384 AC022007.1 ENSG00000259205 LOC124905119 AL596094.1 SNORD121B DPY19L3-DT MIF4GD-DT LOC124907725 ENSG00000280193 ENSG00000248161 MAGED2 FAM187B2P SAMSN1 SLC39A12 NSA2 KCNA6 LOC100506271 ENSG00000260565 NIN MIR4274
PRND SPINK5 TIMM23 ITGB8-AS1 ARRDC4 DRAM1 CDYL SAFB2 AL160035.1 A1BG-AS1 ENSG00000259603 SYT5 THOC7 ENSG00000267519 LINC01233 SAFB LOC124903852 WAPL-DT PLP1 CD177 LOC124905134 NISCH PDE9A ARHGAP17 C12orf75
EIF3FP3 ATG7 ENSG00000272617 FBXL3 ENSG00000229473 ENSG00000231566 CUL9 ENSG00000229498 ENSG00000277766 RPLP2P4 TEN1 TTC24 KANK3 ZNF33B ZNHIT3 FLACC1 MIR181D AATF NDUFB10 ENSG00000224614 ENSG00000251535 ENSG00000224337 DDC RTCA AC138512.1
TM2D3 C19orf44 CDK5RAP3 ENSG00000119812 CIITA OBSCN HMGB1 ECH1 UBR5 RAB39B DCHS2 CABLES2 NLRP1 DRD1 ADCY2 LCDR AOC4P ZNF664 CDC42EP3 PPP2R5E CD70 UBE2H NME5 INAFM1 AC138393.3
PELP1-DT AC026471.4 ENSG00000213328 DUTP6 DNAJC12 BNIP1 ENSG00000264970 AL023881.1 AC114814.1 SPDYA ENSG00000260443 BRIX1 PAXBP1 LINC00629 CRTAP IRF6 LILRB3 MBIP THAP12P3 ENSG00000271380 OTP AC126177.3 LINC00941 HAND2-AS1 NOX5
MDH1 GPAA1 NUP62 NELFB HSD11B1L ENSG00000279126 ENSG00000203546 AF038458.2 ENSG00000230039 MYO9B AC011445.2 LINC00933 ENSG00000225807 FAT3 LTO1 EXOSC1 FGF14-IT1 GCNT3 CCDC181 RYR2 MIR4436A FOXN1 H2AC21 ENSG00000213368 FCHSD1
DLG5 TDRKH-AS1 SNX25P1 ID4 NGDN CASKIN2 AC092168.2 SDSL NTAQ1 OPTN ENSG00000256632 MAP2K7 ENSG00000241622 TAT-AS1 AP007216.1 ST3GAL6 HPX BTBD2 YY1 WTAP G6PD LOC101929718 LINC00616 ENSG00000213888 ZFX-AS1
AC007292.3 ZNF480 ENSG00000278029 AKAIN1 LOXL1-AS1 RORA AC147067.2 SLC16A14 ENSG00000261239 TSTD1 KIAA1549 JRKL AL358472.4 RNA5SP200 HNF1B SLC35F4 GRIN2C SPRR2C ZFP90 ENSG00000280575 TWSG1-DT MRPL27 GEMIN5 AC073343.2 LINC01925
TRNT1 AC010336.3 LRRC59 STARD10 TRIOBP AC126696.1 ROBO4 APOC3 CFAP157 JMJD1C-AS1 NUPR1 ENSG00000103832 ENSG00000218226 VIPR2 TUBB2B MIR1827 OPCML ENSG00000225302 CDCA2 ALKBH6 PCYT1A ACKR3 ENSG00000249345 CCDC30 RHOF
